# CCP110

Organism: Homo sapiens
Source: Harmonizome dataset Pathway Commons Protein-Protein Interactions
Set type: interacting protein
Association: protein-protein associations from low-throughput or high-throughput protein-protein interaction data
Measurement: association by data aggregation

centriolar coiled coil protein 110kDa.  (NCBI Entrez Gene Database, 9738)

Genes (137):
ACTR3, AJUBA, AKAP9, AMOT, AMOTL1, ANAPC1, ARPC2, AURKA, BACH1, CALM1, CAND1, CCDC85C, CCNA2, CCNF, CDK1, CDK11A, CDK11B, CDK2, CDKN1B, CEP152, CEP192, CEP290, CEP72, CEP76, CEP85,
CEP97, CETN1, CETN2, CGN, CNOT11, CNOT12, CNOT2, CNOT3, CNTROB, COPS6, CPAP, CPVL, CSPP1, CTNNB1, CUL1, CYLD, ECPAS, EIF4ENIF1, ELAVL1, ENTR1, FAM222A, FAM222B, FLOT2, FUBP3, GIGYF1,
GPI, GRIP1, HERC2, HNF4A, JCAD, KIAA1549, KIAA1671, KIF24, KIRREL1, KPNB1, LATS1, LATS2, LIMD1, LIN7C, LYN, LZTS2, MAGI1, MIPOL1, MOB1A, MPDZ, MPHOSPH9, MPZ, NCKAP5L, NEURL4, NIN,
NINL, NLK, NME7, NOTCH1, NOTCH2, OBI1, OFD1, PAK4, PALS1, PARD3, PASK, PATJ, PCNT, PDZD11, PHLDB2, PKM, PKP4, PLEKHA1, PLEKHA5, PLEKHA7, PLEKHG1, PNMA1, PPP1R13B, PTPN13, PTPN14,
RADIL, RANBP2, RANGAP1, RBM15, SCHIP1, SEC16A, SHANK2, SIPA1L1, SIPA1L2, SIPA1L3, SKI, SKP1, SMAD4, SNAP23, SORBS1, SPICE1, SSX2IP, STXBP4, TBK1, TBKBP1, TCHP, TFIP11, TJP1, TJP2, TLE3,
TNKS, TNRC6B, TP53BP2, TRPS1, TUBG1, UBAP2L, UBC, USP20, USP33, USP54, WDCP, ZNRD2

Link: http://www.ncbi.nlm.nih.gov/gene/9738
